Organism: Caenorhabditis elegans
Source: Alliance of Genome Resources disease annotations
Evidence codes: IEA electronic annotation

Associated genes (1):
- dve-1 (Homeobox protein dve-1): implicated via orthology, IEA based on SATB2 (Hsa), dve (Dme)

Disease: SATB2-associated syndrome
A syndrome that has material basis in genetic changes that affect the SATB2 gene and that is characterized by mild to severe intellectual disability, a delayed or absent ability to speak, severe speech anomalies, abnormalities of the palate, teeth anomalies, behavioral issues with or without bone or brain anomalies, and onset before age 2.
Identifier: DOID:0060428
Synonyms: 2q32-q33 microdeletion syndrome; 2q32q33 microdeletion syndrome; chromosome 2q32-q33 deletion syndrome; Glass; Glass Syndrome; monosomy 2q32
Parent terms: is a chromosomal deletion syndrome; is a intellectual disability; is a Multiple Abnormalities
